cranial suture morphogenesis
Homo sapiens, Harmonizome dataset GO Biological Process Annotations 2015

The process in which any suture between cranial bones is generated and organized. (Gene Ontology, GO_0060363)

Link: http://amigo.geneontology.org/amigo/term/GO:0060363
Set type: biological process

Genes (10):
BMP4, FGF4, FGFR2, GLI3, INSIG1, INSIG2, MSX2, TGFB1, TGFB3, TWIST1
